GO term: negative regulation of intrinsic apoptotic signaling pathway in response to DNA damage by p53 class mediator
Species: Canis lupus familiaris
Database: Gene Ontology annotations
Description: Any process that stops, prevents or reduces the frequency, rate or extent of intrinsic apoptotic signaling pathway in response to DNA damage by p53 class mediator.
Identifier: GO:1902166
Synonyms: down regulation of intrinsic apoptotic signaling pathway in response to DNA damage by p53 class mediator; down-regulation of intrinsic apoptotic signaling pathway in response to DNA damage by p53 class mediator; downregulation of intrinsic apoptotic signaling pathway in response to DNA damage by p53 class mediator
Parent terms: is a regulation of intrinsic apoptotic signaling pathway in response to DNA damage by p53 class mediator; is a negative regulation of intrinsic apoptotic signaling pathway in response to DNA damage; is a negative regulation of intrinsic apoptotic signaling pathway by p53 class mediator
Regulates: negatively regulates intrinsic apoptotic signaling pathway in response to DNA damage by p53 class mediator
Aspect: biological process
Evidence codes: IEA electronic annotation

Genes annotated directly: involved in, IEA (5):
ATAD5, CD74, KDM1A, MARCHF7, MIF
